mmu-miR-467g
Mus musculus, DIANA-TarBase v9

Targets supported by HITS-CLIP (75):
Ankfy1 Ankrd13c Anln Arfgef1 Ash1l Atl2 Bltp1 Btaf1 Capza2 Cd164 Cdc42se2 Cfap20 Chmp3 Crebrf Ctdspl2 Dock11 Dusp16 Emc7 Erap1 Fzd7 Galnt7 Gata3 Gmfb Golph3 Grsf1
Gtf2b Haus3 Hdac4 Herpud1 Hif1a Inhba Ino80d Inpp4b Kdm2a Klhl15 L1cam Map2k4 Mapk1 Mbnl1 Nacc1 Ndfip1 Nek1 Nfat5 Nrip1 Pde3b Phip Phrf1 Ppm1h Pten Pum1
Rab14 Rab3gap2 Rbm39 Riok3 Rock2 Satb1 Sav1 Secisbp2l Sgms1 Slc6a6 Smad6 Spred1 Spry1 Syncrip Tcf12 Tfg Tnrc6b Ube2a Usp47 Wdr43 Wiz Yaf2 Zbtb10 Zc3h4 Zfp827
